Organism: Homo sapiens
Source: Harmonizome dataset DisGeNET Gene-Disease Associations
Set type: disease
Association: gene-disease associations curated from genetic association studies
Measurement: genetic association by data aggregation from genome-wide association and other genetic association studies

Genes (13):
- MEN1 (menin 1)
- CBS (cystathionine beta-synthase)
- MMP14 (matrix metallopeptidase 14)
- TENT5A (terminal nucleotidyltransferase 5A)
- TNFRSF11B (TNF receptor superfamily member 11b)
- XYLT2 (xylosyltransferase 2)
- MMP2 (matrix metallopeptidase 2)
- ZBTB20 (zinc finger and BTB domain containing 20)
- SP7 (Sp7 transcription factor)
- STAT1 (signal transducer and activator of transcription 1)
- GCM2 (GCM transcription factor 2)
- CDC73 (cell division cycle 73)
- LMNA (lamin A/C)

Gene set: Generalized Osteoporosis
Link: https://www.disgenet.org/browser/0/1/0/C4551680
